Organism: Homo sapiens
Source: Enrichr library Rare Diseases AutoRIF ARCHS4 Predictions
Set type: genes associated with a disease
Resource: https://amp.pharm.mssm.edu/geneshot/

Genes (200):
GANAB, CDC42BPB, CTIF, SCARB1, DAB2IP, ZHX3, ABCC1, YAP1, FUBP3, TBC1D9B, ARHGEF17, RALGAPB, TNRC18, NCOR2, EVC, PKD1P1, BCAR1, HCFC1, NOMO1, SUPT6H, TBX3, KIF13A, SPTBN1, EP400, NFATC4,
LRP1, PCOLCE, PRRC2B, LARP1, VASN, UBFD1, MOGS, GALNT2, COL6A1, GCN1, RRBP1, SELENON, CCAR2, NEO1, ARHGAP35, MPRIP, GPR107, ERF, PCNX3, ARHGEF11, RPTOR, SCRIB, AFF4, KANK2, MCM3AP,
OSBP, PLXNB2, DAG1, MLLT1, ATP2A2, KIRREL1, CIC, SLC4A2, CHPF, CHPF2, PIP5K1A, MBTPS1, PLCG1, ATP2B4, PRR12, ACTN4, DLST, IRS1, CTNND1, WDFY3, LAMB1, EXOC7, GBF1, BAG6, PTK7,
DVL3, DIDO1, HTT, POLR2A, ABL1, SNX33, TCF20, INTS1, LSS, UBR4, MYH9, SREBF2, ZC3H7B, DDR2, SRRM2, MAP4, MTCL2, ZSWIM8, TRIO, HDLBP, CARM1, DYNC1H1, SH3BP4, DDX42, LRP5,
PRRC2A, SEC61A1, TMEM63B, TTYH3, EHD2, GTF3C1, ZDHHC5, SBF1, KHSRP, SRCAP, WNK1, CNOT12, SH3PXD2A, IGF2R, ZFP91, TAOK2, TRIP12, FSTL1, FLNA, TMEM184B, H6PD, MXRA8, PTPN23, SERPINH1, LAMB2,
PRKACA, AMOTL1, SKI, EIF4G1, TRRAP, NID1, PLXNA1, POFUT2, MLEC, SH3PXD2B, NCKAP5L, ATXN2L, SCAF1, TRIOBP, GPC1, GNB1, APP, COL16A1, ACIN1, NFE2L1, ZMIZ1, CHD4, TEAD1, UPF1, SEC16A,
LAMC1, DLG5, ADD1, GTF2I, KDM5C, EMILIN1, MRC2, NAGLU, PTPRS, CTNNA1, MYO1C, PHRF1, RP11-958N24.1, CUL7, PDGFRB, PRPF8, AKT1, RAB11FIP5, DDB1, HUWE1, ANKRD52, EFEMP2, UBA1, NOP9, BLTP2,
DENND2B, HS6ST1, OBSL1, SLC12A4, INPPL1, NOTCH2, ATRN, SLC39A7, KDM3B, BCL9L, ATN1, LZTS2, TIMP2, MEGF8, AP3D1, ECE1, ADGRA2, FKBP10, RAD23B, FAM168B, NUMA1, RAI1, HNRNPUL1, ZCCHC14, NDST1

Set: Blepharophimosis
